BNIP3L (Homo sapiens): relations recorded in curated interaction databases

BNIP3L interacts with ADIPOQ (IntAct/BioGRID) [PMID 25910212]; AKAP1 (BioGRID) [PMID 34079125]; ATP13A2 (IntAct/BioGRID) [PMID 22645275]; ATP5MK (IntAct/BioGRID) [PMID 24981860]; BAD (IntAct) [PMID 9973195]; BAG3 (BioGRID) [PMID 31500722]; BCL2 (IntAct/BioGRID/HPRD) [PMID 9973195, 10467396]; BCL2L1 (BioGRID/HPRD) [PMID 9973195, 10467396]; BNIP2 (IntAct) [PMID 10381623]; BNIP3 (IntAct/BioGRID/HPRD) [PMID 10381623, 16189514, 19060904, 21516116, 24981860, 25416956 and 6 more]; CAMK1D (IntAct/BioGRID) [PMID 21988832]; CASK (IntAct/BioGRID) [PMID 21988832]; CASP8 (HPRD) [PMID 17245429]; CASP8AP2 (HPRD) [PMID 17245429]; CBL (BioGRID) [PMID 36470425]; CEP192 (BioGRID) [PMID 22895009]; CIT (BioGRID) [PMID 31586073]; CLEC7A (IntAct/BioGRID) [PMID 21516116, 25416956, 32296183]; CLN8 (BioGRID) [PMID 23142642]; CREBBP (BIND) [PMID 15607964]; CYB5B (IntAct/BioGRID) [PMID 32296183]; DOK5 (IntAct/BioGRID/HPRD) [PMID 16189514]; DUSP3 (IntAct/BioGRID) [PMID 21988832]; ECM1 (IntAct/BioGRID) [PMID 21988832]; EWSR1 (IntAct/BioGRID/HPRD) [PMID 16189514].
BNIP3L interacts with FATE1 (IntAct/BioGRID) [PMID 25416956]; GABARAP (BioGRID) [PMID 20010802]; GABARAPL1 (IntAct/BioGRID) [PMID 20010802, 32296183]; GABARAPL2 (IntAct/BioGRID) [PMID 20010802, 32296183]; GBP2 (IntAct/BioGRID) [PMID 21900206]; GNB5 (IntAct/BioGRID) [PMID 21900206]; HTR2B (IntAct/BioGRID) [PMID 28298427]; HTRA2 (IntAct/BioGRID) [PMID 24981860]; IKBKB (BioGRID) [PMID 29474632]; KIF23 (BioGRID) [PMID 31586073]; KLHL23 (IntAct/BioGRID) [PMID 21900206]; LDLRAD1 (IntAct/BioGRID) [PMID 25416956, 31515488]; LMNA (IntAct/BioGRID) [PMID 10381623, 24623722]; MALL (IntAct/BioGRID) [PMID 32296183]; MAP1LC3A (IntAct/BioGRID) [PMID 20010802, 31500722]; MAP1LC3B (BioGRID) [PMID 20010802]; MTCH1 (BioGRID) [PMID 32877691]; MTCH2 (BioGRID) [PMID 32877691]; MTX2 (BioGRID) [PMID 32877691]; MYO19 (IntAct/BioGRID) [PMID 24981860]; NGFR (BioGRID) [PMID 27726026]; NR4A1 (IntAct/DIP) [PMID 24316735]; OCIAD1 (BioGRID) [PMID 32877691]; ONECUT1 (BIND) [PMID 14988562]; PPTC7 (BioGRID) [PMID 27499296].
BNIP3L interacts with RHEB (BioGRID) [PMID 17928295]; RHOT2 (BioGRID) [PMID 32877691]; RINT1 (IntAct/HPRD) [PMID 16169070]; RNF149 (BioGRID) [PMID 33961781]; ROBO2 (IntAct/BioGRID) [PMID 21900206]; SLC25A46 (BioGRID) [PMID 32877691]; SMCO4 (IntAct/BioGRID) [PMID 21516116, 25416956, 32296183]; SMNDC1 (HPRD) [PMID 12606722]; SPATA7 (IntAct/BioGRID) [PMID 24981860]; SPSB4 (BioGRID) [PMID 33961781]; SQSTM1 (BioGRID) [PMID 31500722]; STEAP3 (BioGRID) [PMID 12606722]; TMEM11 (IntAct/BioGRID/HPRD) [PMID 16189514, 25416956, 27107012, 32296183]; TMEM120B (IntAct/BioGRID) [PMID 32296183]; TMPRSS4 (IntAct/BioGRID) [PMID 32296183]; TNMD (IntAct/BioGRID) [PMID 32296183]; TP53 (BIND) [PMID 15607964]; WIPI2 (IntAct/BioGRID) [PMID 26186194, 28514442, 33961781].